Relations of Homo sapiens PREX1 in curated interaction databases, through Pathway Commons

PREX1 interacts with AKT1 (BioGRID) [PMID 21339740]; ALDH18A1 (IntAct/BioGRID) [PMID 32203420]; AP3B2 (BioGRID) [PMID 26792863]; ASPSCR1 (BioGRID) [PMID 33961781]; ATP5PO (IntAct/BioGRID) [PMID 32203420]; BCKDHA (BioGRID) [PMID 35831314]; BZW1 (IntAct/BioGRID) [PMID 17353931]; CBS (IntAct/BioGRID) [PMID 32203420]; CDC42 (IntAct/DIP/BioGRID) [PMID 27150042, 32203420]; DCAF17 (BioGRID) [PMID 37689310]; DPYSL2 (BioGRID) [PMID 26792863]; DTL (BioGRID) [PMID 37689310]; ESR1 (IntAct/BioGRID) [PMID 31527615]; ESR2 (BioGRID) [PMID 29509190]; FAF1 (BioGRID) [PMID 35831314]; GAR1 (BioGRID) [PMID 32203420]; GID8 (IntAct/BioGRID) [PMID 32203420]; ITSN1 (BioGRID) [PMID 22558309]; MET (IntAct) [PMID 33061433]; MTHFD1 (BioGRID) [PMID 26792863]; MTOR (IntAct/BioGRID) [PMID 17565979]; MYCBP (BioGRID) [PMID 32203420]; NCDN (BioGRID) [PMID 26792863]; NLE1 (BioGRID) [PMID 37689310]; NME2 (IntAct/BioGRID) [PMID 32203420].
PREX1 interacts with NR3C1 (BioGRID) [PMID 31182584]; PDIA4 (BioGRID) [PMID 32203420]; PHB1 (BioGRID) [PMID 27025967]; PIP5K1A (BioGRID) [PMID 33961781]; PPIB (IntAct/BioGRID) [PMID 32203420]; PPP1CA (IntAct/BioGRID) [PMID 22321011]; PRKDC (IntAct) [PMID 26175416]; PSMA6 (IntAct/BioGRID) [PMID 32203420]; PSMB1 (BioGRID) [PMID 32203420]; PSMB5 (BioGRID) [PMID 32203420]; PSMD13 (IntAct/BioGRID) [PMID 32203420, 35831314]; PSMD7 (IntAct/BioGRID) [PMID 32203420]; QPCTL (BioGRID) [PMID 32203420]; RAC1 (IntAct/DIP/BioGRID) [PMID 27150042, 32203420]; RBM39 (BioGRID) [PMID 32203420]; RFC4 (BioGRID) [PMID 35831314]; RHOA (BioGRID) [PMID 32203420]; RHOH (BioGRID) [PMID 31871319]; RICTOR (IntAct/BioGRID) [PMID 17565979, 21339740]; RPTOR (IntAct/BioGRID) [PMID 17565979, 21339740]; SHMT2 (BioGRID) [PMID 32203420]; SIM2 (IntAct) [PMID 35914814]; SKP1 (BioGRID) [PMID 32203420]; SMNDC1 (IntAct) [PMID 17353931]; SSBP1 (BioGRID) [PMID 32203420].
PREX1 interacts with STXBP1 (BioGRID) [PMID 26792863]; TGM2 (BioGRID) [PMID 35831314]; TOP3B (BioGRID) [PMID 35748872]; TPX2 (BioGRID) [PMID 33961781]; TRIM67 (BioGRID) [PMID 36215168]; UBQLN2 (BioGRID) [PMID 30442662]; UTP25 (BioGRID) [PMID 33961781]; VIRMA (BioGRID) [PMID 29507755]; WDR59 (BioGRID) [PMID 37689310]; WSB2 (BioGRID) [PMID 37689310].